# Ppv3 neuroblast

Organism: Drosophila melanogaster
Source: FlyBase phenotype annotations (phenotypic class, or the anatomical structure affected)

Neuroblast 3 of the posterior ventral protocerebrum.

Genes whose perturbation gives this phenotype (1):
- vnd (ventral nervous system defective): vnd<6> (embryonic stage 11) PMID:17038517

Identifier: FBbt:00005929
Parent terms: is a ventral posterior protocerebral neuroblast
